Organism: Candidozyma auris
Source: Gene Ontology annotations
Aspect: biological process
Evidence codes: IEA electronic annotation

Genes annotated directly: acts upstream of or within, IEA (6):
B9J08_001453, B9J08_002253, B9J08_003876, B9J08_003915, B9J08_004620, B9J08_004769

GO term: nuclear mRNA surveillance of meiosis-specific transcripts
The chemical reactions and pathways resulting in the selective degradation of meiosis-specific transcripts during vegetative growth, by a mechanism that requires determinant of selective removal (DSR) sequences in the targeted mRNAs and involves a YTH family protein.
Identifier: GO:0033621
Synonyms: degradation of meiosis-specific transcripts; mRNA breakdown, meiosis-specific transcripts; mRNA catabolism, meiosis-specific transcripts; mRNA degradation, meiosis-specific transcripts; nuclear mRNA catabolic process, meiosis-specific transcripts; nuclear-transcribed mRNA catabolic process, meiosis-specific transcripts
Parent terms: is a nuclear mRNA surveillance
